Organism: Danio rerio
Source: ZFIN single-gene phenotypes, by affected structure or process
Aspect: biological process

Genes whose perturbation gives this phenotype (38):
- agrp (agouti related neuropeptide): (process quality) WT + MO1-agrp ZDB-PUB-120727-21; (process quality) WT + MO2-agrp ZDB-PUB-120727-21; (process quality) WT + MO3-agrp ZDB-PUB-120727-21
- asxl1 (ASXL transcriptional regulator 1): (arrested) asxl1<zdf34/zdf34> ZDB-PUB-190509-2
- aurka (aurora kinase A): (process quality) WT + MO1-aurka ZDB-PUB-130204-4
- cox17 (cytochrome c oxidase copper chaperone COX17): (delayed) cox17<hza3/hza3> (AB) ZDB-PUB-191031-4
- dkc1 (dyskerin pseudouridine synthase 1): (delayed) dkc1<elu2/elu2> (TU) ZDB-PUB-200620-13
- dlat (dihydrolipoamide S-acetyltransferase (E2 component of pyruvate dehydrogenase complex)): (delayed) dlat<a13/a13> (AB) ZDB-PUB-040319-7
- dspa (desmoplakin a): (delayed) WT + MO1-dspa ZDB-PUB-180310-9
- dspb (desmoplakin b): (delayed) WT + MO1-dspb ZDB-PUB-180310-9
- esr2a (estrogen receptor 2a): (delayed) WT + MO2-esr2a ZDB-PUB-110110-11; (delayed) WT + MO2-esr2a + MO4-tp53 ZDB-PUB-110110-11
- fars2 (phenylalanyl-tRNA synthetase 2, mitochondrial): (delayed) AB + MO1-fars2 ZDB-PUB-210922-11; (delayed) AB + MO2-fars2 ZDB-PUB-210922-11
- ift20 (intraflagellar transport 20 homolog (Chlamydomonas)): (decreased rate) WT + MO1-ift20 ZDB-PUB-080331-1
- impdh1b (inosine monophosphate dehydrogenase 1b): (increased rate) AB + MO1-impdh1b ZDB-PUB-150226-2
- impdh2 (inosine monophosphate dehydrogenase 2): (decreased rate) AB + MO1-impdh2 ZDB-PUB-150226-2
- irs1 (insulin receptor substrate 1): (decreased rate) WT + MO2-irs1 ZDB-PUB-180202-7
- lin28b (lin-28 RNA binding posttranscriptional regulator B): (decreased rate) WT + MO2-lin28b ZDB-PUB-180910-6
- malat1: (delayed) WT + MO1-malat1 ZDB-PUB-180925-10
- ndrg3a (ndrg family member 3a): (delayed) AB + MO1-ndrg3a ZDB-PUB-161110-6
- ndrg3b (ndrg family member 3b): (delayed) AB + MO1-ndrg3b ZDB-PUB-161110-6
- nfia (nuclear factor I/A): (delayed) nfia<sa16768/sa16768> ZDB-PUB-220113-6
- nomo (nodal modulator): (delayed) nomo<zf3952/zf3952> ZDB-PUB-240123-5
- nr5a1a (nuclear receptor subfamily 5, group A, member 1a): (decreased rate) nr5a1a<zf2083/+> (AB) ZDB-PUB-171210-6
- pcgf1 (polycomb group ring finger 1): (decreased rate) pcgf1<ul1/ul1> (TU) ZDB-PUB-160722-2
- plk4 (polo-like kinase 4 (Drosophila)): (delayed) AB/TU + MO2-plk4 + MO3-plk4 ZDB-PUB-170214-276
- prdm1a (PR domain containing 1a, with ZNF domain): (decreased rate) WT + MO2-prdm1a ZDB-PUB-180202-7
- prkdc (protein kinase, DNA-activated, catalytic subunit): (decreased process quality) prkdc<yu27/yu27> (AB) ZDB-PUB-160828-5
- rab8a (RAB8A, member RAS oncogene family): (decreased rate) WT + MO2-rab8a ZDB-PUB-080331-1; (decreased rate) WT + MO1-rab8a ZDB-PUB-080331-1
- rabep1 (rabaptin, RAB GTPase binding effector protein 1): (decreased rate) WT + MO1-rabep1 ZDB-PUB-080331-1
- rad21a (RAD21 cohesin complex component a): (disrupted) WT + MO2-rad21a ZDB-PUB-151001-6
- setd5 (SET domain containing 5): (disrupted) setd5<zf3885/+> ZDB-PUB-230109-11
- shox (shox homeobox): (decreased process quality) WT + MO1-shox ZDB-PUB-141209-13
- sox10 (SRY-box transcription factor 10): (decreased rate) WT + MO1-sox10 ZDB-PUB-180202-7
- ssbp1 (single-stranded DNA binding protein 1): (decreased process quality) WT + CRISPR1-ssbp1 ZDB-PUB-190925-15
- tbx3a (T-box transcription factor 3a): (neotenous growth) WT + MO1-tbx3a ZDB-PUB-070504-19
- tfec (transcription factor EC): (delayed) tfec<ug103/ug103> ZDB-PUB-160713-4
- tfr1b (transferrin receptor 1b): (delayed) WT + MO1-tfr1b ZDB-PUB-041130-10
- tp53 (tumor protein p53): (decreased rate) tp53<ka801/ka801> (AB) ZDB-PUB-190724-8
- trim33l (tripartite motif containing 33, like): (delayed) zf544Tg + MO1-trim33l ZDB-PUB-200930-1
- zfpm1 (zinc finger protein, FOG family member 1): (delayed) zfpm1<nju207/nju207> ZDB-PUB-190107-1; (delayed) zfpm1<nju208/nju208> ZDB-PUB-190107-1; (delayed) zfpm1<nju204/nju204> ZDB-PUB-190107-1; 1 more

Further genes annotated to more specific terms (151):
lamc1 gle1 tot olfm2a xylt1 gja1b gpc4 col6a3 gon4lb pgam2 emx3 zar1 yob bln kcnh1b slc35b2 cbsb stk25a dact2 col19a1 nos1 prdm14 spast mmp13a.1 tmem67
rgd rgs3a zic3 ncam1a traf4a wrn eaf1 hnrnpr prickle1b pdlim7 apobec2b lepr robo2 tmem59l ppp1r12a bbs1 ryk smarca4a tbx20 mkn unm_t31000 psmb1 tardbpb serpinh1b cfl1
scn5lab ascl1a figla cxcr4b plxna3 nrg1 metap2b ncam1b ewsr1a rpl22l1 mfn2 dvl2 cdx4 wnt11f2 katna1 lurap1 tppp2 dcn cga cspg4 kcnh1a eaf2 smad4a tln1 usp38
ap2a1 tncb grna mkks snai1b def6a dvl3a pigp ppp1cbl ndr2 fam53b mstnb boc vim cdk9 uxs1 sema5a erbb3b cald1b dhfr mapk8ip3 ankrd6b med14 med12 rtn4a
prickle1a smad2 nrp1a gas7a fus bmp2b slc4a1a rtn4r scrib musk cthrc1a trarg1a wnt5b erbb2 rhoab smn1 akap12b loe kif15 igf2b acvr1l porcn nphp3 zeb2b tps
acvr1ba ext2 neurog1 tax1bp3 asah1b pho vangl2 npr3 ppp1cb mrrf ror2 hspa9 foxe1 igf2a cln3 apobec2a bbs4 syne2b ap1s1 gnptab ctnnd1 inhbaa ist1 rnf25 cdh2
gh1

Phenotype: developmental growth
The increase in size or mass of an entire organism, a part of an organism or a cell, where the increase in size or mass has the specific outcome of the progression of the organism over time from one condition to another.
Identifier: GO:0048589
Parent terms: is a growth; part of developmental process
Child terms with annotated genes: primary ovarian follicle growth (1); multicellular organism growth (3); organ growth (17); tissue regeneration (21); developmental cell growth (50); synaptic assembly at neuromuscular junction (1); cardiac muscle tissue growth (8); developmental growth involved in morphogenesis (110)
